Organism: Homo sapiens
Source: Enrichr library TRANSFAC and JASPAR PWMs
Set type: genes with a predicted binding motif of a transcription factor near the promoter
Resource: http://jaspar.genereg.net/html/DOWNLOAD/

Genes (1446):
A2ML1, AADACL2, AARS2, ABCB11, ABCB5, ABCC11, ABCC8, ABCG1, ABL2, ABT1, ACAA2, ACCSL, ACKR4, ACOX2, ACRV1, ACSL5, ACTL8, ACTR2, ACTRT1, ADAM22, ADAM30, ADAM8, ADAMTS12, ADAMTS4, ADCY5,
ADK, ADPGK, ADPRH, AFAP1L1, AFAP1L2, AFF2, AFTPH, AGBL4, AGT, AGTRAP, AHSA1, AHSA2P, AHSG, AICDA, AKAP13, AKAP19, AKAP6, AKR1C1, AKR1C3, ALDH1A1, ALDH3B2, ALK, ALLC, ALOX5AP, ALPK2,
AMER2, AMIGO1, AMY2A, AMY2B, ANGPT1, ANGPT4, ANK1, ANK2, ANK3, ANKRD34C, ANKS6, ANO10, ANXA3, ANXA5, AOX1, AP4E1, APBB3, APLNR, APOBEC2, AQP2, AQP6, ARAP1, ARFGEF1, ARHGAP27, ARHGAP28,
ARHGEF3, ARID1A, ARIH2OS, ARL6IP5, ARMC12, ARMC5, ARMC9, ARMCX2, ARMCX5, ARMCX5-GPRASP2, ARPIN-AP3S2, ARRDC4, ARSA, ASAH1, ASB10, ASCC2, ASCL4, ASIC5, ASNS, ASTN1, ATAD2, ATAT1, ATF3, ATG2B, ATOH7,
ATP10B, ATP11A, ATP1A4, ATP2C1, ATP5PF, ATRAID, ATRNL1, ATXN7, AURKA, B2M, B3GNT7, BANF1, BCAS1, BCAT1, BCL6, BCO2, BCOR, BDNF, BLTP2, BMERB1, BRCA2, BRCC3, BRINP3, BTBD3, BTNL8,
C10orf55, C15orf40, C1orf122, C1orf141, C1orf174, C1QA, C1QTNF1, C1QTNF7, C21orf91, C22orf31, C3AR1, C3orf52, C3orf62, C4BPB, C4orf17, C4orf33, C6, C6orf120, C6orf89, C7orf25, C8orf33, CABLES1, CABP5, CACNB1, CACNB2,
CACNG1, CACNG4, CALB2, CALD1, CAMLG, CAMTA1, CAPN13, CAPN14, CAPRIN2, CAPZA1, CAPZA3, CARD14, CASKIN2, CASP8, CAST, CATSPERT, CAVIN2, CC2D2A, CCDC102B, CCDC134, CCDC141, CCDC190, CCDC25, CCDC28B, CCDC80,
CCDC90B, CCL14, CCL4, CCL4L2, CCNB1IP1, CCNC, CCNG1, CCR2, CCR5, CD101, CD180, CD1B, CD22, CD24, CD2BP2, CD300LB, CD36, CD38, CD44, CD53, CD55, CD69, CD72, CD86, CD96,
CDH26, CDH7, CDK1, CDK2, CDKN2AIP, CDY2B, CEACAM1, CEACAM8, CELA3A, CELF1, CENPF, CENPM, CENPV, CEP112, CEP41, CEP85L, CETN1, CETN3, CFAP100, CFAP47, CFAP53, CFAP57, CFAP61, CFL1, CFLAR,
CHAC2, CHAF1A, CHAF1B, CHCHD1, CHD5, CHD8, CHGA, CHGB, CHN2, CHODL, CIB4, CIT, CLDN16, CLDN17, CLEC10A, CLEC12A, CLEC1B, CLK3, CLN6, CLRN1, CLTCL1, CLVS1, CMAS, CMC1, CMTR1,
CNGA2, CNKSR3, CNNM1, CNNM4, CNOT4, CNTF, CNTN5, COL17A1, COL21A1, COL4A2, COL5A2, COL6A5, COL9A1, COMMD10, COMTD1, COQ8A, COQ8B, COX11, COX4I2, COX6C, COX8C, CPEB3, CPED1, CPS1, CRACD,
CRACR2A, CREB3L2, CREB3L4, CREB5, CREG2, CRHR2, CRISP1, CRISP2, CRNKL1, CRNN, CRYGA, CSN3, CSNK1A1L, CST7, CSTF2T, CTF1, CTSG, CUX1, CX3CL1, CXCL10, CXCL13, CXCL17, CYBRD1, CYC1, CYP2C18,
CYP2C8, CYP2C9, CYP2F1, CYP3A43, CYP3A5, CYP4B1, CYP4F11, CYP7A1, CYREN, CYTIP, DACT3, DAPP1, DAZL, DBNDD1, DBP, DCAF1, DCAF10, DCAF8L2, DCDC2, DCLK3, DCP2, DCTN1, DDX39B, DDX60, DDX60L,
DEAF1, DEFA1, DEFA1B, DEFA3, DEFA6, DEFB107A, DEFB107B, DEFB119, DENND2D, DGKH, DGKZ, DGLUCY, DHRS7B, DHRS9, DIABLO, DIAPH1, DIAPH3, DIDO1, DISC1, DKK4, DLG2, DLG3, DNAAF10, DNAH14, DNAH9,
DNAJC24, DNASE1L1, DOCK3, DOCK7, DOP1B, DPM3, DPT, DPYS, DPYSL3, DRAXIN, DRC4, DRD3, DST, DTNB, DTX4, DYNAP, DYNC1H1, DYTN, DZIP1L, E2F5, EBF2, ECHS1, ECM1, EEF1E1, EFTUD2,
EGFL6, EIF4E3, EIF4EBP2, ELMO1, EMILIN1, EMSY, ENAM, ENO1, ENOX2, ENTREP1, EOLA1, EPB41L1, EPDR1, EPGN, EPHB2, ERBB4, ERGIC2, ERMAP, ERP27, ESCO2, ETFDH, ETNK1, EVA1B, EVI2B, EVI5,
EYA1, FAM111A, FAM133B, FAM13B, FAM13C, FAM149A, FAM178B, FAM186B, FAM193A, FAM216B, FAM43B, FAM47B, FAM50A, FANCI, FAP, FAR1, FBLN7, FBRS, FBXL21P, FBXO3, FBXW11, FCAR, FCHO1, FDX1, FER,
FGF12, FGF13, FH, FHAD1, FHIP2A, FIGNL1, FIRRM, FKBP1B, FLRT3, FMO4, FNTB, FOSB, FOXR2, FPGT, FPGT-TNNI3K, FPR3, FRMD4A, FRMD4B, FRMD5, FSCB, FUT4, FUT8, FXYD5, GABRA6, GABRB1,
GABRB3, GABRG2, GALK2, GALNT8, GALNTL5, GARRE1, GASK1B, GBA1, GCC2, GCFC2, GCK, GCLM, GCNT7, GDPD2, GIMAP4, GIMAP5, GIMAP6, GJB6, GKN2, GLDC, GLS2, GLT8D2, GNA12, GNAI1, GNAL,
GNG11, GNGT1, GNGT2, GOSR2, GP5, GPAA1, GPLD1, GPR149, GPR26, GPR82, GPX5, GRAMD2B, GRB10, GRB2, GREB1, GRHL3, GRK5, GRN, GSDMB, GSE1, GSG1, GSK3B, GSTO2, GTF2F2, GTSF1,
GUCA1C, H2BC17, HABP2, HADH, HAO1, HAUS2, HBD, HCCS, HDAC2, HDAC9, HDDC3, HDGFL3, HEATR5A, HEBP2, HEMGN, HEPH, HERC2, HERC6, HIPK3, HLA-DMB, HLA-DOB, HLA-DQA1, HLA-DRB3, HMGN3, HMHB1,
HNRNPUL1, HORMAD2, HOXB4, HOXB7, HP, HPF1, HRCT1, HS3ST5, HS6ST2, HSD17B4, HSDL2, HSF2, HSFY1, HSPB2, HSPH1, HTN1, HTN3, HTR1E, HUS1, HYCC1, HYCC2, IAPP, ICA1L, ICE2, IER5,
IFI6, IFIT3, IFNE, IFRD1, IFT27, IFT57, IFT70A, IGFL4, IGSF21, IL17B, IL17F, IL17RD, IL18BP, IL1R2, IL2, IL22, IL22RA2, IL23A, IL25, IL38, IMPG1, INMT, INPP5E, INSL6, INSM2,
INSYN2B, IPO4, IQGAP1, IQGAP3, ITGB2, ITIH1, ITIH5, ITPKB, ITPKC, ITPRID2, ITPRIPL1, IVL, JPH2, KALRN, KANSL3, KAZALD1, KBTBD8, KCNE1, KCNH4, KCNIP4, KCNJ1, KCNJ13, KCNK1, KCNN3, KCNS3,
KCNU1, KCTD12, KCTD13, KCTD2, KCTD5, KIAA0930, KIF12, KIF4A, KIFAP3, KIZ, KLF15, KLHDC8A, KLHL32, KLHL41, KLRD1, KRT15, KRT28, KRT4, KRT40, KRT5, KRT6A, KRT71, KRT74, KRT83, KRTAP12-2,
KRTAP19-6, KRTAP21-3, KRTAP22-2, KRTAP24-1, KRTAP3-1, KRTAP4-12, KRTAP4-2, KRTAP6-3, L3MBTL3, L3MBTL4, LACRT, LAPTM5, LBX1, LBX2, LCE1B, LCE1C, LCE1D, LCE1E, LCP1, LDHA, LEF1, LENG8, LGALS13, LGALS14, LHFPL1,
LHFPL2, LIAS, LILRA1, LIN54, LINC02693, LINC02897, LINC02903, LINC02909, LINC02915, LINC03124, LIPA, LIPM, LIPT2, LMBRD1, LMBRD2, LMO3, LOC100130932, LOC100132146, LOC100329135, LOC286238, LOC389333, LOC730755, LOC81691, LONRF2, LOXHD1,
LPAR3, LPL, LPP, LRPPRC, LRRC28, LRRC3B, LRRC45, LRRC4C, LRRC7, LRRC70, LRRK2, LRRN4, LRRTM3, LTBP1, LY86, LYG2, LYPD5, LYRM2, LYSMD2, LZTS1, M1AP, MACROH2A1, MAGEA4, MAGEB1, MAGEB2,
MAGEB3, MAGED1, MAGED2, MAMLD1, MAP2K2, MAP2K7, MAP3K19, MAP4K5, MAP7, MAT2A, MAT2B, MATCAP2, MBNL1, MBNL2, MBOAT2, MBTPS2, MCC, MCTP1, MCTP2, MDM4, MEF2A, MEF2C, METAP1D, METTL21C, MFF,
MFHAS1, MFN2, MFSD6, MGAT1, MIA2, MICAL1, MID1IP1, MIEF1, MIF4GD, MINPP1, MIPOL1, MLC1, MLF1, MLH3, MLIP, MLLT3, MLX, MMP3, MOSPD3, MPDZ, MPPED2, MPZL1, MRAP2, MRC1, MRGPRX4,
MRO, MROH9, MRPL19, MS4A14, MS4A6A, MS4A8, MSANTD2, MSC, MSL3, MSR1, MSRA, MSRB2, MT1A, MTCL1, MTREX, MTRF1L, MTRNR2L1, MTUS1, MUC7, MUS81, MYBPC1, MYF6, MYH7, MYL12A, MYO1B,
MYOM1, NAA11, NAP1L4, NAT1, NAT10, NAT2, NAV2, NAV3, NBPF15, NBPF3, NCDN, NCK2, NCKAP1, NCOA3, NCOA4, NDFIP2, NDUFA9, NDUFB3, NDUFS1, NEDD4, NEDD9, NEU3, NFASC, NFIB, NFKBIE,
NFRKB, NFU1, NHEJ1, NINJ2, NIPSNAP3B, NKIRAS2, NKX2-4, NKX3-2, NLGN4Y, NLRP3, NLRP4, NME8, NOD1, NOLC1, NOP14, NOXA1, NPAS4, NPC1L1, NPHP1, NPS, NPSR1, NR1I2, NR2F2, NR3C1, NR4A3,
NRAP, NRXN2, NRXN3, NSD2, NSMCE3, NT5C1B, NTN5, NTNG2, NUDCD3, NUDT17, NUDT3, NUDT5, NUP107, NUP43, NUTM2F, NUTM2G, NXT1, OAZ3, OBP2B, OBSL1, OC90, OCIAD1, ODAPH, ODF1, ODR4,
OFD1, OGA, OGDHL, OGFOD3, OGFRL1, OLFM4, OPRM1, OR10Q1, OR2AG1, OR4A5, OR4K1, OR51E1, OR52K1, OR7D4, ORC2, ORC3, ORC4, OS9, OTUD3, OXR1, P2RX3, P2RY12, P2RY14, P4HA2, PABIR1,
PABPC4L, PAG1, PAGE4, PALLD, PAM, PAMR1, PAPOLB, PAQR3, PATE2, PAX8, PBRM1, PBX2, PC, PCBP4, PCDH11X, PCDH11Y, PCK1, PCNX2, PDE11A, PDE1A, PDE4DIP, PDE6B, PDE6H, PDE7A, PDHA2,
PDIA4, PDSS1, PDZK1, PDZRN4, PERP, PEX2, PFDN5, PGAP4, PGLYRP3, PGM2, PGS1, PHACTR1, PHF10, PHF11, PHF19, PHF23, PHLDB2, PHLPP2, PHYHIP, PID1, PIGS, PIGV, PIK3C2G, PIK3R1, PIP,
PITPNB, PITX2, PJA1, PKD2, PKD2L1, PKM, PKP4, PLA2G4D, PLA2R1, PLAGL1, PLCE1, PLEK, PLEKHA1, PLEKHG1, PLEKHH1, PLGRKT, PLN, PLP1, PLPPR1, PLPPR2, PLS1, PLS3, PLXNA4, PMFBP1, PMP22,
POC5, POLR1C, PON1, POSTN, POTEG, POTEM, POU2F3, PPA1, PPARGC1A, PPIB, PPIG, PPIP5K2, PPM1K, PPME1, PPP1R3A, PPP2CB, PPP2R2B, PPP2R2C, PPP2R3A, PPP2R5A, PPP3R2, PRAMEF12, PRAMEF13, PRAMEF3, PRAMEF8,
PRC1, PRELID3B, PRKD3, PRKG2, PRL, PROM1, PROP1, PROS1, PRPS1, PRR16, PRR29, PRR4, PRR5, PRR9, PRRG1, PSG1, PSG2, PSG3, PSG4, PSG5, PSG7, PSG8, PSG9, PSMF1, PTGER3,
PTHLH, PTPRA, PTPRC, PTPRM, PTPRU, PTS, PUDP, PWWP2A, PWWP3B, PYGM, PYROXD1, QPCT, QRFPR, RAB18, RAB27B, RAB28, RAB29, RAB3B, RAB40AL, RABGAP1L, RAC2, RACK1, RADX, RALGPS1, RANBP9,
RANGRF, RAP1A, RAP1GAP, RASAL1, RASAL3, RASGRP3, RASSF10, RASSF5, RBM18, RBM23, RBMS3, RCL1, RECQL5, REG4, RETNLB, RFFL, RFT1, RGS1, RGS20, RHAG, RHOH, RIMBP3, RIMBP3C, RIMS1, RIN2,
RIPPLY1, RIPPLY2, RNASE11, RNF113A, RNF185, RO60, ROPN1B, RORC, RPAP1, RPE65, RPGR, RPIA, RPL29, RPL37A, RPS18, RPS27A, RPS6KB1, RRAGC, RSKR, RSPH4A, RSRC2, RTN3, RTP4, RUSC1, RXFP2,
S100A2, S100A8, S100B, SAMD13, SAP30BP, SATB2, SAXO6, SC5D, SCAND3, SCAPER, SCARB2, SCGB1D2, SCIN, SCML1, SCN8A, SCNN1A, SDHD, SEC22B, SEC22C, SEC24C, SELENOP, SELL, SEMG1, SENP8, SERPINA10,
SERPINB6, SETDB2, SFRP4, SFTPD, SFXN1, SFXN4, SGK1, SGK2, SGSM2, SH2D1A, SH3BGRL, SH3BP2, SH3D19, SH3GL1, SH3TC2, SHCBP1L, SHISAL2A, SIPA1L1, SIRPB2, SIRT2, SIX1, SLAMF6, SLC13A2, SLC13A3, SLC15A2,
SLC16A11, SLC18A3, SLC22A13, SLC22A9, SLC23A1, SLC25A13, SLC25A25, SLC26A5, SLC26A9, SLC27A6, SLC34A2, SLC35A4, SLC35D1, SLC35F3, SLC35G2, SLC36A3, SLC38A10, SLC38A4, SLC39A1, SLC45A3, SLC4A1AP, SLC4A5, SLC4A7, SLC5A1, SLC60A1,
SLC66A1LP, SLC68A1, SLC7A6OS, SLC8A1, SLC9A4, SLCO5A1, SLFN14, SLPI, SLU7, SLX9, SMAP2, SMARCAD1, SMC1B, SMC5, SMIM7, SMOC1, SMUG1, SMYD1, SNAPC4, SNRNP27, SNRPC, SNRPN, SNU13, SNX18, SORBS2,
SOSTDC1, SOWAHD, SOX5, SP140L, SPACA7, SPAG11A, SPAG11B, SPAG16, SPANXN3, SPANXN4, SPARCL1, SPART, SPATA31A5, SPATA31A6, SPATA31G1, SPATA9, SPEF1, SPEF2, SPHAR, SPIN2B, SPINT4, SPOCK1, SPOPL, SPP2, SPRR2A,
SPRR2B, SPRR2D, SPRR2E, SPRR2F, SPTA1, SRGN, SRP14, SRSF8, SSB, SSTR5, SSX2B, SSX4B, ST3GAL5, STAP1, STAT1, STC2, STK39, STMN1, STMN4, STOM, STON1-GTF2A1L, STOX2, STX1B, SUB1, SUGP2,
SULT1A1, SUMF2, SUMO4, SUPV3L1, SUSD3, SV2B, SVEP1, SWAP70, SYN3, SYNE2, SYT2, SYTL4, SYTL5, TACC1, TAF1A, TAFA2, TAS2R38, TASOR, TBC1D30, TBC1D7, TBC1D8, TBL1X, TBX19, TCEA1, TCEAL1,
TCEAL4, TCEAL8, TCERG1, TCF12, TCF19, TCIM, TCIRG1, TEKT3, TEKT5, TEN1, TENM1, TENT2, TERB2, TESPA1, TEX13A, TEX47, TGFB2, TGIF2LX, TGM2, TIFAB, TIMD4, TLCD4, TLK1, TLX1, TMC5,
TMCO5A, TMEM139, TMEM158, TMEM161A, TMEM218, TMEM223, TMEM232, TMEM255A, TMEM259, TMEM260, TMEM47, TMEM59, TMEM81, TMEM95, TMLHE, TMOD1, TMPRSS11BNL, TMSB15B, TMT1A, TMTC2, TNMD, TNNI1, TOR1AIP2, TP53INP1, TPD52L3,
TPP1, TPP2, TPX2, TRAF3IP3, TRAPPC3L, TRAT1, TREM1, TRIM16L, TRIM22, TRIM36, TRIM44, TRIM49D2, TRIM5, TRIM54, TRIM9, TRIOBP, TRMT6, TRPC7, TRPV5, TSBP1, TSC22D3, TSFM, TSGA10, TSN, TSPAN1,
TSPAN19, TTC14, TTC23, TTC23L, TTC32, TTC39B, TTC8, TTLL1, TTLL2, TTN, TUBD1, TXLNA, TXNDC8, TXNL4B, TXNRD1, U2SURP, UBA6, UBE2A, UBE2E1, UBE2F, UCK2, UCN, UGT1A4, UGT1A6, UGT1A9,
UGT2B15, UGT2B17, UMPS, UNC119B, UNC5C, UPK3BL1, UPP2, UPRT, USP12, USP49, USP54, UTP25, VAMP4, VAT1L, VAV3, VGLL1, VIPAS39, VMP1, VN1R10P, VPS29, VTI1A, WDCP, WDR46, WDR49, WDR74,
WDR82, WFDC12, WFDC3, WFDC8, WFS1, WIPF1, WLS, WNT2B, WWOX, WWP2, WWTR1, XCL1, XCL2, XKRX, XPC, XRN1, XRRA1, YARS1, YIPF1, YKT6, YLPM1, YWHAB, ZBED5, ZBTB20, ZBTB22,
ZBTB24, ZBTB38, ZBTB43, ZC3H12D, ZFAND1, ZFAT, ZFP41, ZFP57, ZFP64, ZIC3, ZMYND11, ZNF133, ZNF184, ZNF197, ZNF221, ZNF222, ZNF234, ZNF277, ZNF280B, ZNF32, ZNF354A, ZNF385B, ZNF507, ZNF518A, ZNF554,
ZNF561, ZNF579, ZNF594, ZNF607, ZNF610, ZNF644, ZNF658, ZNF676, ZNF678, ZNF704, ZNF705D, ZNF708, ZNF71, ZNF770, ZNF780A, ZNF816, ZNF816-ZNF321P, ZNF93, ZNFX1, ZP1, ZSCAN26

Gene list: PGR (human)
